FGFR3 (fibroblast growth factor receptor 3)
Homo sapiens, KEA3, The Kinase Library library

Content: substrates predicted from peptide-array kinase motifs

Predicted substrates (69):
- ACLY (ATP citrate lyase)
- AFAP1L2 (actin filament associated protein 1 like 2)
- ALOX5 (arachidonate 5-lipoxygenase)
- ANXA2 (annexin A2)
- AP2B1 (adaptor related protein complex 2 subunit beta 1)
- ARAF (A-Raf proto-oncogene, serine/threonine kinase)
- ARHGAP35 (Rho GTPase activating protein 35)
- ARHGAP5 (Rho GTPase activating protein 5)
- ARHGEF40 (Rho guanine nucleotide exchange factor 40)
- CD22 (CD22 molecule)
- CDC42EP1 (CDC42 effector protein 1)
- CDH2 (cadherin 2)
- CEP170B (centrosomal protein 170B)
- CEP43 (centrosomal protein 43)
- CKM (creatine kinase, M-type)
- DDX41 (DEAD-box helicase 41)
- DLG1 (discs large MAGUK scaffold protein 1)
- DLG2 (discs large MAGUK scaffold protein 2)
- DLG3 (discs large MAGUK scaffold protein 3)
- EPHA7 (EPH receptor A7)
- EPPK1 (epiplakin 1)
- ERBB3 (erb-b2 receptor tyrosine kinase 3)
- FLT3 (fms related receptor tyrosine kinase 3)
- GAB3 (GRB2 associated binding protein 3)
- GCSAM (germinal center associated signaling and motility)
- GOLGA5 (golgin A5)
- HCLS1 (hematopoietic cell-specific Lyn substrate 1)
- HNRNPR (heterogeneous nuclear ribonucleoprotein R)
- IRS2 (insulin receptor substrate 2)
- IRS4 (insulin receptor substrate 4)
- KCTD12 (potassium channel tetramerization domain containing 12)
- LAX1 (lymphocyte transmembrane adaptor 1)
- LPP (LIM domain containing preferred translocation partner in lipoma)
- LPXN (leupaxin)
- LRBA (LPS responsive beige-like anchor protein)
- MCC (MCC regulator of Wnt signaling pathway)
- MELK (maternal embryonic leucine zipper kinase)
- MUC16 (mucin 16, cell surface associated)
- NEDD9 (neural precursor cell expressed, developmentally down-regulated 9)
- NYAP2 (neuronal tyrosine-phosphorylated phosphoinositide-3-kinase adaptor 2)
- PARD3 (par-3 family cell polarity regulator)
- PDGFRA (platelet derived growth factor receptor alpha)
- PDGFRB (platelet derived growth factor receptor beta)
- PLEC (plectin)
- PLEKHA6 (pleckstrin homology domain containing A6)
- PM20D2 (peptidase M20 domain containing 2)
- PTK2 (protein tyrosine kinase 2)
- PTK2B (protein tyrosine kinase 2 beta)
- PTPN11 (protein tyrosine phosphatase non-receptor type 11)
- RAF1 (Raf-1 proto-oncogene, serine/threonine kinase)
- RIPK1 (receptor interacting serine/threonine kinase 1)
- SEC14L2 (SEC14 like lipid binding 2)
- SEC14L3 (SEC14 like lipid binding 3)
- SH2D1B (SH2 domain containing 1B)
- SH2D2A (SH2 domain containing 2A)
- SLC12A4 (solute carrier family 12 member 4)
- SLC12A5 (solute carrier family 12 member 5)
- SLITRK4 (SLIT and NTRK like family member 4)
- SLITRK6 (SLIT and NTRK like family member 6)
- SNCB (synuclein beta)
- STK4 (serine/threonine kinase 4)
- THEMIS2 (thymocyte selection associated family member 2)
- TIGIT (T cell immunoreceptor with Ig and ITIM domains)
- TLK1 (tousled like kinase 1)
- TLN1 (talin 1)
- TRIOBP (TRIO and F-actin binding protein)
- TRPC6 (transient receptor potential cation channel subfamily C member 6)
- TUBGCP5 (tubulin gamma complex component 5)
- ZFYVE16 (zinc finger FYVE-type containing 16)
